Cell type: Neural progenitor cell, Brain
Species: Mus musculus
Database: CellMarker 2.0
Cell Ontology: CL:0011020
Papers: Interleukin-6 actions in the hypothalamus protects against obesity and is involved in the regulation of neurogenesis. Journal of neuroinflammation 2021 (PMID 34465367) | Comprehensive analyses of RNA-seq and genome-wide data point to enrichment of neuronal cell type subsets in neuropsychiatric disorders. Molecular psychiatry 2021 (PMID 34719691)
Tissue: Brain
Condition: normal

Marker genes (3):
- Nes (nestin): experiment (PMID 34465367)
- Neurod1 (neurogenic differentiation 1): experiment (PMID 34719691)
- Eomes (eomesodermin): experiment (PMID 34719691)
